# URB2

Organism: Homo sapiens
Source: Enrichr library BioPlex 2017
Set type: proteins that physically interact with the named protein or belong to its complex
Resource: http://bioplex.hms.harvard.edu/

Genes (13):
- CCDC59 (coiled-coil domain containing 59)
- FGF3 (fibroblast growth factor 3)
- MACROH2A2 (macroH2A.2 histone)
- MECP2 (methyl-CpG binding protein 2)
- NOL8 (nucleolar protein 8)
- OPRM1 (opioid receptor mu 1)
- RBM34 (RNA binding motif protein 34)
- RBM4 (RNA binding motif protein 4)
- RPL18A (ribosomal protein L18a)
- RRP8 (ribosomal RNA processing 8)
- SCN3B (sodium voltage-gated channel beta subunit 3)
- VSIG1 (V-set and immunoglobulin domain containing 1)
- ZNF512 (zinc finger protein 512)
